# ICD10:Q21

Organism: Homo sapiens
Source: DISEASES (Jensen lab), knowledge channel; confidence from 1 to 5

Genes annotated directly: confidence 4, UniProtKB-KW (8):
GATA4, NKX2-5, GATA6, TLL1, CITED2, MYH6, TBX20, ACTC1
